Organism: Homo sapiens
Source: Harmonizome dataset GO Biological Process Annotations 2025
Set type: biological process
Association: gene-biological process associations from curated gene annotations
Measurement: association by literature curation

Genes (14):
HAMP, XIAP, UBE2V1, BIRC2, MARCHF7, UBE2N, RIPK2, GABARAP, NOD2, DDX3X, SPSB4, UBE2V2, PTPN22, PRKN

Gene list: positive regulation of protein polyubiquitination
Any process that activates or increases the frequency, rate or extent of protein polyubiquitination. (Gene Ontology, GO_1902916)
Link: http://amigo.geneontology.org/amigo/term/GO:1902916
